positive regulation of heme biosynthetic process
Canis lupus familiaris, Gene Ontology annotations

Any process that activates or increases the frequency, rate or extent of the chemical reactions and pathways resulting in the formation of heme.

Identifier: GO:0070455
Synonyms: positive regulation of haem biosynthetic process; positive regulation of heme anabolism; positive regulation of heme biosynthesis; positive regulation of heme formation; positive regulation of heme synthesis; up regulation of heme biosynthetic process
Parent terms: is a regulation of heme biosynthetic process; is a positive regulation of tetrapyrrole biosynthetic process
Regulates: positively regulates heme biosynthetic process
Aspect: biological process
Evidence codes: IEA electronic annotation

Genes annotated directly (2):
- MIMS2 (mitochondrial inner membrane scaffold 2): involved in, IEA
- ABCB7 (ATP binding cassette subfamily B member 7): involved in, IEA
